Organism: Homo sapiens
Source: CellMarker 2.0
Tissue: Endometrium
Condition: Endometrial Cancer

Marker genes (3):
- CD44 (CD44 molecule (IN blood group)): experiment (PMID 30594556)
- PROM1 (prominin 1): reported as CD133; experiment (PMID 30594556)
- SMOC-2: experiment (PMID 30594556)

Cell type: Cancer stem cell, Endometrium, Endometrial Cancer
Papers: Targeting cancer stem cell signature gene SMOC-2 Overcomes chemoresistance and inhibits cell proliferation of endometrial carcinoma. EBioMedicine 2019 (PMID 30594556)
